# Atg12 transferase activity

Organism: Drosophila melanogaster
Source: Gene Ontology annotations
Aspect: molecular function
Evidence codes: ISS sequence or structural similarity

Catalysis of the transfer of ATG12 from one protein to another via the reaction X-ATG12 + Y = Y-ATG12 + X, where both X-ATG12 and Y-ATG12 are covalent linkages.

Genes annotated directly (1):
- Atg10 (Autophagy-related 10): enables, ISS

Identifier: GO:0019777
Parent terms: is a ubiquitin-like protein transferase activity
Child terms with annotated genes: Atg12 conjugating enzyme activity (1)
